Organism: Homo sapiens
Source: ScType database
Tissue: Hippocampus

Expressed markers (9):
- CLDN2 (claudin 2)
- CLIC6 (CLIC family member 6)
- FOLR1 (folate receptor alpha)
- KCNE2 (potassium voltage-gated channel subfamily E regulatory subunit 2)
- OTX2 (orthodenticle homeobox 2)
- OTX2-AS1 (OTX2 antisense RNA 1)
- SLC13A4 (solute carrier family 13 member 4)
- TMEM72 (transmembrane protein 72)
- WFDC2 (WAP four-disulfide core domain 2)

Cell type: Choroid plexus, Hippocampus
